Organism: Homo sapiens
Source: ChEA3 tissue library, heart
Content: genes co-expressed with the factor in samples of this tissue

Co-expressed genes (300):
ZC3H12B, TRIM17, OR7E12P, MAL2, PRIM2, RAB40A, CHRNA5, GNPNAT1, KCTD14, MYB, ARSL, ZNF232, PARG, PGA5, BMS1, BAALC, ZNF525, SYNE4, COCH, ANKEF1, KIF27, ZNF778, SLC37A4, ZNF845, ZNF816,
WDR89, ANKRD18CP, FABP7, PGA3, ZNF701, FAM86B1, CFAP91, ZNF322, ZNF286B, CASP8AP2, SUZ12P1, ZNF718, HSPA14, RCAN3, DCP1A, LRRC37BP1, BRI3BP, GLUD2, HAUS2, PDXDC1, OVOS2P, TCTN2, CSNK1G1, ZNF137P, KHDRBS2,
DNAAF4, CLUHP3, CTD-2116N17.1, IQANK1, ZNF518A, RIPK4, CHST6, EAF1, RP11-113C12.4, USP3, IQCH, FAM86B3P, DONSON, KNOP1, ZCCHC18, MED6, ZNF273, EXO5, ALG10, ALOX12P2, ATP6V0D2, LRRC8B, NFATC3, RP11-15H20.8, HAUS5,
EBPL, RP11-1277A3.2, RCL1, XKR7, KDM4D, CDC14A, PARGP1, KLRA1P, LRRC74BNL, BPIFB1, DGCR5, RP11-467J12.4, MYCL, PGA4, WRN, ZKSCAN7, ABCC6P1, ANOS2P, ENPP7P2, OBI1, NOL10, IFT70B, ZNF154, MTERF1, SLC71A3P,
JRK, RP11-303G3.6, ZNF19, BPHL, ZNF600, RP11-345P4.6, ENPP7P1, RP11-27I1.4, ZC3H10, RP1-283E3.4, PAX9, ATP6AP1L, UBXN8, MRPS31P4, KRTAP5-11, ZNF550, AC007875.2, FAM86EP, NBPF1, SORD2P, SGO1, ZBTB35, STRIP1, ALG1L2, FAM91A1,
CPSF1P1, MRPS31P5, FUT4, AGAP4, ALX3, ATP13A4, SUGT1, BMS1P4, FAM187A, GFOD3P, SLC30A5, ERLEC1P1, NBPF3, AC092835.2, POLR1E, BEST4, GPN1, PDPK2P, GRM3, ZNF267, RNF32, NBPF12, FAM135B, TAOK1, HLA-L,
NKX2-1, ERVK3-1, EIF4ENIF1, PIGBOS1, FAM231D, STPG4, C3orf80, SLC35F4, RP11-453E17.3, FAM86HP, CD99P1, SLC50A1, SLC12A5, RBM4B, BCRP2, C21orf91, CCDC200, CCDC150P1, AC025335.1, KDM8, GLYATL1, RP11-353N4.5, HAPSTR1, SCAMP1, ATP2C2,
SERHL2, RP11-295P9.13, RP5-1099D15.1, RP1-274L7.4, BAGE2, TRPV6, ZNF876P, AC243587.1, HMGN2P5, DNAAF19, ZNF512, Z97634.3, ACKR5, FAM86DP, GUSBP2, HMGN2P46, SHISAL2A, CFAP47, BMS1P2, DET1, ZNF337, PDXDC2P, CCDC148, SMURF2P1, RP11-834C11.7,
ZFAT, RP11-611O2.3, BMS1P17, SLX4, SCGB1A1, YTHDF3, RP11-551L14.8, TMEM260, RHEX, FAM86C1P, RP11-495P10.10, RP11-507M3.1, RP11-553K23.2, ENO4, KCP, ARMH1, CFAP92, PCBP2, RP11-177B4.1, UBE2Q2P2, MACC1, MLEC, PTPRVP, POLR1HASP, KCNJ13,
CEP164P1, GHRL, TAF1A, RP11-330M2.4, RBBP4P1, GPR55, TPTE2P6, AF011889.5, C20orf204, SAXO2, ZNF23, ENPP7P4, SRP54-AS1, SRARP, RPP38, VPS11, TPTE2P2, RP11-123K3.4, NKAPP1, SLC44A3-AS1, SENP8, CENPN, KIZ, ROCK1, NOL12,
ACMSD, FXYD2, XX-CR54.1, TMED6, ZNRF2P2, TEX21P, SUGT1P3, CDK3, RP3-454G6.2, RP11-77K12.5, RP5-1065J22.4, RFPL3S, CENPBD1P, CTD-2666L21.1, RP11-848P1.9, OVOL1, LRRC37A11P, TBC1D26, CYP27B1, SEPTIN14P19, CDR1, RP11-497H16.7, ERCC8, RP3-401D24.1, SMG1P6,
RPSAP41, GS1-114I9.3, MBL1P, C5orf34, RP3-370M22.8, ZNF883, AC006116.20, FAM91A3P, RP11-206L10.8, SLC24A4, POLR1H, PCBP2P1, CIBAR1, AC007040.11, HNRNPA1P62, INSL6, TAT, RNF2P1, AC002429.5, OIP5, YAP1, GLUD1P2, TMEM191B, RP11-403I13.4, RP11-343C2.9

Transcription factor: ZNF761 (zinc finger protein 761)
